Oculocutaneous albinism
Homo sapiens, Enrichr library Jensen DISEASES

Set type: genes associated with a disease
Resource: http://diseases.jensenlab.org/

Genes (27):
AP3B1, BLOC1S3, BLOC1S6, CANX, CD63, DCT, GPR143, HPS3, HPS4, HPS5, HPS6, LAMTOR2, LRMDA, LYST, MC1R, MLPH, OCA2, PMEL, RAB27A, RAB38, RBSN, RNU4ATAC, SLC24A4, SLC24A5, SLC45A2,
TYR, TYRP1
